HSF4 (heat shock transcription factor 4)
Homo sapiens, ChEA3 tissue library, hematopoietic

Content: genes co-expressed with the factor in samples of this tissue

Co-expressed genes (300):
INF2 ASIP RP11-5A19.5 AC112229.1 KCTD5 ST3GAL5 CFAP144P1 TMEM39B CTD-2262B20.1 KIFC2 RASSF4 RP11-572P18.2 VEGFB PPP1R14B ARHGAP27 DGKZ ATP6V0A4 INPPL1 KMT2B LPXN LGALS7 LENG8 HDAC10 RP11-829H16.5 ANAPC2
RPL23AP26 RPP25 KLF16 UPK3B RELT ZC3H3 CLCN7 RP5-862P8.2 STAC3 TMEM259 ACADVL REXO1 SDF4 PNPLA2 TBC1D9B CLASRP KLHL17 NSMF ACAP3 CLEC12A NEURL4 PBX2 ZNF598 PLPPR2 ABHD17A
ZDHHC8 PLXNB2 ACTN4 AJM1 CHPF2 DDX39B AC098828.3 DCAF15 RPS2P5 DPP7 THUMPD3P1 OSBPL5 ARHGEF1 RP11-271K11.1 MIDN GRINA NME3 GJD3 NDOR1 SLC4A2 PRRC2A ERF PIEZO1 AKT1 CTD-2575K13.6
SRRM2 PPP1R9B U2AF2 PCSK4 HNRNPL RP3-431A14.4 ARHGDIA RAI1 CELSR3 ZNF865 ADGRE5 RP11-201K10.3 LMF2 LTB4R2 MAP7D1 ATN1 SUN2 FBRS CAPN15 RP11-382A20.1 HSF1 TMEM198 RAB5C RP11-343C2.11 GOLGA8N
PPP1R12C PARP10 DLG4 CARD9 EIF4H CHMP4B MAN2B1 RP11-488L18.4 INO80E LRCH4 DVL1 NELFB SLC75A1 YKT6 ATXN2L ZYX LILRA4 SMIM3 CD81 VIM MLLT1 MCL1 SBNO2 ESRRA GANAB
WASH5P ASIC3 EEF2 BAG6 MTSS2 ARHGAP4 FLNA LPCAT1 RP11-958N24.1 TSC22D4 ADGRA2 RPS2 PRR12 HNRNPUL1 FBXL19 PKD1P1 NLRX1 SLC38A10 DLST CTSZ SKIC2 KCNAB2 PRKACA SCRIB GAA
FURIN CIC GRN SLC25A24P2 GNB2 SF3A2 TELO2 UBALD1 RPL26 GDI1 RHOT2 MAPK8IP3 BTBD2 RAB35 MAFK SH2B1 PLEKHM2 ZNF512B G6PD SREBF1 SCAF1 NACC1 ZBTB7B RPS24 CENPB
APLP2 FZR1 AIFM3 GRAMD4 CLPTM1 SLC26A1 RPS9 ATXN7L3 AP1S1 TICAM1 KCNC3 AGRN TLE5 PPAN-P2RY11 GSK3A TYK2 RP11-23J9.7 ACIN1 SPI1 ELK1 ATRN IMPDH1 CDH24 MTA1 LAMP1
EMD PCBP4 RALY MID1IP1 SH3BP1 GMIP NPEPL1 PPP6R1 PCGF3 NCOR2 RNF166 SNRNP70 ZNF768 FGFRL1 ELF4 MAF1 SCARF2 MEF2D NOP9 OS9 DNM2 IZUMO4 RP11-1212A22.1 OR1H1P MARK2
PRSS3 CNOT3 UNC93B1 TGOLN2 TNIP1 LRFN4 GRK2 CORO1B OPLAH CCDC188 CICP14 SF1 PKN1 NFE2L1 ARHGAP33 GEMIN4 RP4-620E11.4 RP4-816N1.8 TNFRSF14 CCDC106 PRR7 LMNTD2 RALGDS EFHD2 TRAF7
TMEM190 MGAT4B RP11-564P9.1 ARFGAP1 LMNA P2RY4 MINK1 TGFB1 QSOX1 AHNAK HCN2 CTC-281F24.5 APH1A TCIRG1 RNF224 ATP13A1 USF2 ZBTB12 SUPT5H GAS7 ABCD2 CSNK1G2 CDC50A ARHGEF2 MOGS
RPL10A EIF4A1 KLF13 TSKS B4GAT1 NDRG1 LSM14B KDM5C EHBP1L1 AE000659.41 IGF2R ABHD16B RPS6KA4 NUCB1 PER1 CBX8 ZNF316 ZMIZ2 RP11-216L13.17 ALX3 SSH3 RP11-553E24.1 CORO6 RARA KIF26B
